Gene list: Social disinhibition
Species: Homo sapiens
Database: Enrichr library DisGeNET
Set type: genes associated with a disease
Resource: https://www.disgenet.org

Genes (28):
ABCA7, APP, C9orf72, CHMP2B, FMR1, FTL, GRN, LRRK2, MAPT, MTOR, NR3C1, PDYN, PRKCG, PSEN1, PSEN2, SLC6A4, SORL1, SPAST, SQSTM1, SST, TARDBP, TBK1, TMEM106B, TOMM40, TREM2,
TYROBP, VCP, VPS13A
